Gene set: Isolated cytochrome C oxidase deficiency ORPHA:254905
Species: Homo sapiens
Database: Enrichr library Orphanet Augmented 2021
Set type: genes associated with a disease
Resource: http://www.orphadata.org/

Genes (107):
- ANAPC11 (anaphase promoting complex subunit 11)
- ATP5F1B (ATP synthase F1 subunit beta)
- ATP5IF1 (ATP synthase inhibitory factor subunit 1)
- ATP5MC1 (ATP synthase membrane subunit c locus 1)
- ATP5MC2 (ATP synthase membrane subunit c locus 2)
- ATP5MC3 (ATP synthase membrane subunit c locus 3)
- ATP5ME (ATP synthase membrane subunit e)
- ATP5MF (ATP synthase membrane subunit f)
- ATP5MG (ATP synthase membrane subunit g)
- ATP5MJ (ATP synthase membrane subunit j)
- ATP5MK (ATP synthase membrane subunit k)
- ATP5PB (ATP synthase peripheral stalk-membrane subunit b)
- ATP5PF (ATP synthase peripheral stalk subunit F6)
- ATP5PO (ATP synthase peripheral stalk subunit OSCP)
- BANF1 (barrier to autointegration nuclear assembly factor 1)
- C19orf53 (chromosome 19 open reading frame 53)
- CHCHD1 (coiled-coil-helix-coiled-coil-helix domain containing 1)
- CIAO2B (cytosolic iron-sulfur assembly component 2B)
- COA3 (cytochrome c oxidase assembly factor 3)
- COA4 (cytochrome c oxidase assembly factor 4 homolog)
- COPS9 (COP9 signalosome subunit 9)
- COX10 (cytochrome c oxidase assembly factor heme A:farnesyltransferase COX10)
- COX14 (cytochrome c oxidase assembly factor COX14)
- COX20 (cytochrome c oxidase assembly factor COX20)
- COX4I1 (cytochrome c oxidase subunit 4I1)
- COX5A (cytochrome c oxidase subunit 5A)
- COX5B (cytochrome c oxidase subunit 5B)
- COX6A1 (cytochrome c oxidase subunit 6A1)
- COX6A2 (cytochrome c oxidase subunit 6A2)
- COX6B1 (cytochrome c oxidase subunit 6B1)
- COX6C (cytochrome c oxidase subunit 6C)
- COX7A2 (cytochrome c oxidase subunit 7A2)
- COX7C (cytochrome c oxidase subunit 7C)
- COX8A (cytochrome c oxidase subunit 8A)
- COXFA4 (cytochrome c oxidase associated subunit FA4)
- CUTA (cutA divalent cation tolerance homolog)
- DCTPP1 (dCTP pyrophosphatase 1)
- ECHS1 (enoyl-CoA hydratase, short chain 1)
- EIF3K (eukaryotic translation initiation factor 3 subunit K)
- ELOB (elongin B)
- HIGD2A (HIG1 hypoxia inducible domain family member 2A)
- HINT1 (histidine triad nucleotide binding protein 1)
- KGD4 (alpha-ketoglutarate dehydrogenase subunit 4)
- LAMTOR5 (late endosomal/lysosomal adaptor, MAPK and MTOR activator 5)
- LSM4 (LSM4 homolog, U6 small nuclear RNA and mRNA degradation associated)
- LTAP1 (lipid transport auxiliary protein 1)
- MDH2 (malate dehydrogenase 2)
- MRPL12 (mitochondrial ribosomal protein L12)
- MRPL14 (mitochondrial ribosomal protein L14)
- MRPL15 (mitochondrial ribosomal protein L15)
- MRPL2 (mitochondrial ribosomal protein L2)
- MRPL21 (mitochondrial ribosomal protein L21)
- MRPL27 (mitochondrial ribosomal protein L27)
- MRPL34 (mitochondrial ribosomal protein L34)
- MRPL36 (mitochondrial ribosomal protein L36)
- MRPL40 (mitochondrial ribosomal protein L40)
- MRPL51 (mitochondrial ribosomal protein L51)
- MRPL58 (mitochondrial ribosomal protein L58)
- MRPS24 (mitochondrial ribosomal protein S24)
- MRPS7 (mitochondrial ribosomal protein S7)
- MT-CO1 (mitochondrially encoded cytochrome c oxidase I)
- MT-CO2 (mitochondrially encoded cytochrome c oxidase II)
- MT-CO3 (mitochondrially encoded cytochrome c oxidase III)
- NDUFA1 (NADH:ubiquinone oxidoreductase subunit A1)
- NDUFA12 (NADH:ubiquinone oxidoreductase subunit A12)
- NDUFA6 (NADH:ubiquinone oxidoreductase subunit A6)
- NDUFA7 (NADH:ubiquinone oxidoreductase subunit A7)
- NDUFA8 (NADH:ubiquinone oxidoreductase subunit A8)
- NDUFAB1 (NADH:ubiquinone oxidoreductase subunit AB1)
- NDUFB10 (NADH:ubiquinone oxidoreductase subunit B10)
- NDUFB11 (NADH:ubiquinone oxidoreductase subunit B11)
- NDUFB2 (NADH:ubiquinone oxidoreductase subunit B2)
- NDUFB3 (NADH:ubiquinone oxidoreductase subunit B3)
- NDUFB4 (NADH:ubiquinone oxidoreductase subunit B4)
- NDUFB6 (NADH:ubiquinone oxidoreductase subunit B6)
- NDUFB8 (NADH:ubiquinone oxidoreductase subunit B8)
- NDUFB9 (NADH:ubiquinone oxidoreductase subunit B9)
- NDUFC1 (NADH:ubiquinone oxidoreductase subunit C1)
- NDUFC2 (NADH:ubiquinone oxidoreductase subunit C2)
- NDUFS3 (NADH:ubiquinone oxidoreductase core subunit S3)
- NDUFS5 (NADH:ubiquinone oxidoreductase subunit S5)
- NDUFS6 (NADH:ubiquinone oxidoreductase subunit S6)
- PET117 (PET117 cytochrome c oxidase chaperone)
- POLR2I (RNA polymerase II subunit I)
- PSMA7 (proteasome 20S subunit alpha 7)
- PSMB1 (proteasome 20S subunit beta 1)
- PSMB6 (proteasome 20S subunit beta 6)
- PSMB7 (proteasome 20S subunit beta 7)
- PSMD8 (proteasome 26S subunit, non-ATPase 8)
- ROMO1 (reactive oxygen species modulator 1)
- SNRPC (small nuclear ribonucleoprotein polypeptide C)
- SNRPD2 (small nuclear ribonucleoprotein D2 polypeptide)
- SNU13 (small nuclear ribonucleoprotein 13)
- SRP14 (signal recognition particle 14)
- STRA13
- SUCLG1 (succinate-CoA ligase GDP/ADP-forming subunit alpha)
- TIMM8B (translocase of inner mitochondrial membrane 8 homolog B)
- TMEM147 (transmembrane protein 147)
- TMEM256 (transmembrane protein 256)
- TOMM6 (translocase of outer mitochondrial membrane 6)
- TUFM (Tu translation elongation factor, mitochondrial)
- TXN2 (thioredoxin 2)
- UQCR10 (ubiquinol-cytochrome c reductase, complex III subunit X)
- UQCR11 (ubiquinol-cytochrome c reductase, complex III subunit XI)
- UQCRFS1 (ubiquinol-cytochrome c reductase, Rieske iron-sulfur polypeptide 1)
- UQCRH (ubiquinol-cytochrome c reductase hinge protein)
- UQCRQ (ubiquinol-cytochrome c reductase complex III subunit VII)
